# female germline ring canal

Organism: Drosophila melanogaster
Source: FlyBase phenotype annotations (phenotypic class, or the anatomical structure affected)

Genes whose perturbation gives this phenotype (3):
- rngo (rings lost): rngo<GE3956> (germline clone) PMID:21444692
- sosie (sosie): sosie<f00514> PMID:23213377
- wash (washout): wash<Δ185> PMID:29549166
